Organism: Homo sapiens
Source: ChEA3 tissue library, all tissues
Content: genes co-expressed with the factor in samples of this tissue

Co-expressed genes (300):
CFAP251, TTL, AC008686.1, VDAC1P8, RP11-329N22.2, ARK2C, ARHGEF10, CSF2RA, FEM1A, COG8, ZNF493, RP5-928E24.4, FKBP9P1, MAS1, ATF6, SALL4, IBA57, RP11-354K4.1, NOVA2, FZD5, FLCN, NUBPL, PLAG1, SRGAP1, ZNF578,
NTNG1, DNAJB5P1, SULT1A1, FIS1, CTD-2062F14.2, CPEB1, PPARG, DPPA4, GPR35, SYT12, FANCD2, AC004386.4, RPS3AP46, ZNF688, RP11-484L7.1, HTATSF1P1, SCRG1, EMX2, CICP27, HMGN1P14, AC091493.1, TXN2, RP11-24B13.2, RNF122, MSI1,
PIGM, CRB1, RP11-358L22.2, RP11-628J14.1, OSBPL6, LRP12, SLC60A2P1, EXOSC6, CDKL1, SLC4A1, MFN1, RP11-154D6.2, PDZD7, CNR2, ALG14, SLITRK2, RHD, SLC25A48, IL1RAPL1, RAB12, NABP1, GSTO2, EEF1A1P31, LYPD4, LRRC74B,
LRRC37A, GBP1P1, RP11-503N18.5, MTHFD2P1, BPNT1, GPLD1, VSIG10, FOXD2, MEMO1, NOG, ADRB1, RP11-93O17.2, USF1, PCNX2, TFAP2C, MARCKSL1P2, GANC, PPIL6, PTGIR, RPS6P21, ZNF66, PCDHB1, TRIM38, KLLN, MAPKBP1,
RP11-38O23.4, SFI1, RRN3P3, PGBD4, KRTAP5-4, DNAL1, BTN3A2, PDGFA, ABC7-42418200C9.1, FGF8, ARSB, RGS16, LILRA5, RP11-350G24.2, OVOL1, NFIC, RP11-324H7.1, LPAR3, CHST5, ETV3, HIVEP3, VPS53, FOXB1, DCUN1D3, RP11-334E6.2,
MS4A2, RPL32P3, SLC35E1, PAX5, H4C15, PPM1N, DR1, DHX33, KCNJ3, GDF11, SCUBE1, VRK3, MYO3B, SCLY, EFR3B, MOGAT3, LPIN3, AARSD1, ARIH1, PLEKHA3, KIF3B, GPR85, TTC17, ZNF414, NOCT,
ZSCAN5A, PTCHD1, RNASEH2B, HNRNPA1P40, COA8, PPIE, ZNF557, DPP6, USP32P1, C10orf67, ADAMTS18, AFMID, RSKR, AVIL, RP11-179A10.2, DCAKD, SLC25A45, CTD-2521M24.4, BACH2, SERAC1, SHOX, SLITRK5, KBTBD6, DLX3, SRGAP2B,
LIPH, PEAK3, MIX23, FBXL17, HS3ST1, UBTFL9, NDUFS7, MYO15A, ATAD3C, TRIM72, FAM124A, CHST6, RPS6KA6, RPS2P45, MARVELD2, RAD52, HES7, HNRNPA1P54, SPATA17, LSM5, SIX3, MS4A10, MMACHC, CACNA1A, TRIML2,
MGA, YIPF4, SAMD12, ZNF891, KCNJ2, SENP5, DNMT3A, GON4L, RHOXF2B, TMED4, FAM110D, KLHL34, RP11-113I24.1, TTC39C, PITX1, RPGRIP1, RP11-43P5.1, CEP43, PPARA, LMO3, IFNL3P1, SHF, GJD2, STPG1, RP5-994D16.11,
LRRC69, GDPGP1, NDUFV3, USP27X, NEUROD2, ARID3A, PARD6B, SUZ12P1, IRF2BPL, SCYL3, CTD-3222D19.2, CTC1, RREB1, NIFKP4, RPSAP48, ZBTB8A, DNASE1, TMEM107, CNNM2, PRCP, MORC2, CTD-2299E8.1, RND2, SPATA4, GAN,
PXYLP1, CD47, SCAND2P, FGF18, DBP, TRIM41, SLITRK1, RP1-34L19.1, ZNF284, BTBD7P1, RAG2, ZNF26, APOBEC3D, ZNG1E, ZNG1A, CNDP1, KB-1980E6.2, MRPS23, DAW1, LIN52, TRAV30, TIMM50, SSH1, ICA1, CCBE1,
SDC3, BCL10, SENP2, KXD1, RP11-473P24.2, ACVR2A, COMMD4, PPIAL4G, SCIN, TNIP3, ST8SIA1, STAT6, CTC-543D15.1, ZNF500, RAD54L2, TFAP4, TOX4, CDC5L, HINT3, PAFAH1B2, KLHL30, AICDA, KLF15, CTC-479C5.12, GTF2IRD2

Transcription factor: GCM1 (GCM transcription factor 1)
